Disease: congenital stromal corneal dystrophy
Species: Homo sapiens
Database: Alliance of Genome Resources disease annotations
Description: A stromal dystrophy that is characterized by the presence of bilateral corneal opacities that can be seen at or shortly after birth.
Identifier: DOID:0060445
Synonyms: congenital hereditary stromal dystrophy; congenital hereditary stromal dystrophy of the cornea; congenital stromal dystrophy of the cornea; CSCD; DCN-RELATED CONDITION; decorin-associated congenital stromal corneal dystrophy
Parent terms: is a stromal dystrophy; is a physical disorder
Evidence codes: IAGP association of genotype and phenotype; IEA electronic annotation

Associated genes (1):
- DCN (decorin): implicated, IAGP | implicated via orthology, IEA based on Dcn (Mmu)
